Organism: Drosophila melanogaster
Source: Gene Ontology annotations
Aspect: molecular function
Evidence codes: IEA electronic annotation

Genes annotated directly (1):
- Uba4 (Ubiquitin-like activating enzyme 4): enables, IEA

Further genes annotated to more specific terms (15):
- CG46385 (uncharacterized protein)
- cin (cinnamon)
- Fic (Fic domain-containing protein)
- Flad1 (Flavin adenine dinucleotide synthetase 1)
- Flad2 (Flavin adenine dinucleotide synthetase 2)
- Gld2 (GLD2 poly(A) polymerase)
- GlyRS (Glycyl-tRNA synthetase)
- hrg (hiiragi)
- MTPAP (mitochondrial poly(A) polymerase)
- Nmnat
- Papss (PAPS synthetase)
- Ppat-Dpck
- Trf4-1 (Topoisomerase related function 4-1)
- Trf4-2 (Topoisomerase related function 4-2)
- wisp (wispy)

GO term: adenylyltransferase activity
Catalysis of the transfer of an adenylyl group to an acceptor.
Identifier: GO:0070566
Parent terms: is a nucleotidyltransferase activity
Child terms with annotated genes: nicotinamide-nucleotide adenylyltransferase activity (1); FMN adenylyltransferase activity (2); nicotinate-nucleotide adenylyltransferase activity (1); pantetheine-phosphate adenylyltransferase activity (1); sulfate adenylyltransferase activity (1); molybdopterin adenylyltransferase activity (1); molybdopterin-synthase adenylyltransferase activity (1); AMPylase activity (1); ATP:ATP adenylyltransferase activity (1); poly(A) RNA polymerase activity (7)
